Organism: Homo sapiens
Source: Enrichr library Rare Diseases GeneRIF Gene Lists
Set type: genes associated with a disease
Resource: https://www.ncbi.nlm.nih.gov/gene/about-generif

Genes (126):
- ADAM17 (ADAM metallopeptidase domain 17)
- ADAM33 (ADAM metallopeptidase domain 33)
- ADORA2B (adenosine A2b receptor)
- AGER (advanced glycosylation end-product specific receptor)
- AKT1 (AKT serine/threonine kinase 1)
- APCS (amyloid P component, serum)
- BBC3 (BCL2 binding component 3)
- BMPR2 (bone morphogenetic protein receptor type 2)
- BRD4 (bromodomain containing 4)
- CAMP (cathelicidin antimicrobial peptide)
- CAV1 (caveolin 1)
- CCL2 (C-C motif chemokine ligand 2)
- CCN2 (cellular communication network factor 2)
- CCN4 (cellular communication network factor 4)
- CFTR (CF transmembrane conductance regulator)
- CHI3L1 (chitinase 3 like 1)
- COL1A1 (collagen type I alpha 1 chain)
- CRP (C-reactive protein)
- CTNNB1 (catenin beta 1)
- CXCL10 (C-X-C motif chemokine ligand 10)
- CXCL12 (C-X-C motif chemokine ligand 12)
- CXCL13 (C-X-C motif chemokine ligand 13)
- CXCL8 (C-X-C motif chemokine ligand 8)
- CXCR4 (C-X-C motif chemokine receptor 4)
- DNM1L (dynamin 1L)
- EDN1 (endothelin 1)
- EGFR (epidermal growth factor receptor)
- EP300 (EP300 lysine acetyltransferase)
- F2RL1 (F2R like trypsin receptor 1)
- FAM13A (family with sequence similarity 13 member A)
- FAS (Fas cell surface death receptor)
- FBLN5 (fibulin 5)
- FGF1 (fibroblast growth factor 1)
- FGF2 (fibroblast growth factor 2)
- FOXO3 (forkhead box O3)
- FSTL1 (follistatin like 1)
- HDAC4 (histone deacetylase 4)
- HGF (hepatocyte growth factor)
- HIF1A (hypoxia inducible factor 1 subunit alpha)
- HMGB1 (high mobility group box 1)
- HSPB1 (heat shock protein family B (small) member 1)
- IL13 (interleukin 13)
- IL13RA2 (interleukin 13 receptor subunit alpha 2)
- IL17A (interleukin 17A)
- IL6 (interleukin 6)
- INS (insulin)
- ITGB6 (integrin subunit beta 6)
- KCNN4 (potassium calcium-activated channel subfamily N member 4)
- LEP (leptin)
- LGALS3 (galectin 3)
- LOXL2 (lysyl oxidase like 2)
- MAPK1 (mitogen-activated protein kinase 1)
- MAPK7 (mitogen-activated protein kinase 7)
- MIF (macrophage migration inhibitory factor)
- MIR130A (microRNA 130a)
- MIR142 (microRNA 142)
- MIR155 (microRNA 155)
- MIR185 (microRNA 185)
- MIR199A1 (microRNA 199a-1)
- MIR200B (microRNA 200b)
- MIR200C (microRNA 200c)
- MIR21 (microRNA 21)
- MIR29A (microRNA 29a)
- MIR29C (microRNA 29c)
- MIR301A (microRNA 301a)
- MIR30A (microRNA 30a)
- MIR34A (microRNA 34a)
- MIRLET7D (microRNA let-7d)
- MMP1 (matrix metallopeptidase 1)
- MMP10 (matrix metallopeptidase 10)
- MMP3 (matrix metallopeptidase 3)
- MMP7 (matrix metallopeptidase 7)
- MMP9 (matrix metallopeptidase 9)
- MUC1 (mucin 1, cell surface associated)
- MUC5AC (mucin 5AC, oligomeric mucus/gel-forming)
- MUC5B (mucin 5B, oligomeric mucus/gel-forming)
- NFE2L2 (NFE2 like bZIP transcription factor 2)
- NFKB1 (nuclear factor kappa B subunit 1)
- NLRP3 (NLR family pyrin domain containing 3)
- NOX1 (NADPH oxidase 1)
- NOX4 (NADPH oxidase 4)
- PARN (poly(A)-specific ribonuclease)
- PIK3CA (phosphatidylinositol-4,5-bisphosphate 3-kinase catalytic subunit alpha)
- PINK1 (PTEN induced kinase 1)
- POSTN (periostin)
- PTEN (phosphatase and tensin homolog)
- PTGS2 (prostaglandin-endoperoxide synthase 2)
- RGS2 (regulator of G protein signaling 2)
- RTEL1 (regulator of telomere elongation helicase 1)
- SCGB1A1 (secretoglobin family 1A member 1)
- SERPINA1 (serpin family A member 1)
- SERPINE1 (serpin family E member 1)
- SFTPA1 (surfactant protein A1)
- SFTPC (surfactant protein C)
- SFTPD (surfactant protein D)
- SHH (sonic hedgehog signaling molecule)
- SIRT1 (sirtuin 1)
- SIRT3 (sirtuin 3)
- SLC26A9 (solute carrier family 26 member 9)
- SLPI (secretory leukocyte peptidase inhibitor)
- SMAD2 (SMAD family member 2)
- SMAD3 (SMAD family member 3)
- SMPD1 (sphingomyelin phosphodiesterase 1)
- SOCS1 (suppressor of cytokine signaling 1)
- SPP1 (secreted phosphoprotein 1)
- STAT3 (signal transducer and activator of transcription 3)
- TERC (telomerase RNA component)
- TERT (telomerase reverse transcriptase)
- TGFB1 (transforming growth factor beta 1)
- TGFBR1 (transforming growth factor beta receptor 1)
- TGFBR2 (transforming growth factor beta receptor 2)
- TGM2 (transglutaminase 2)
- TINF2 (TERF1 interacting nuclear factor 2)
- TLR4 (toll like receptor 4)
- TNF (tumor necrosis factor)
- TOLLIP (toll interacting protein)
- TRPV4 (transient receptor potential cation channel subfamily V member 4)
- TSLP (thymic stromal lymphopoietin)
- TWIST1 (twist family bHLH transcription factor 1)
- VEGFA (vascular endothelial growth factor A)
- WNT5A (Wnt family member 5A)
- WWTR1 (WW domain containing transcription regulator 1)
- YAP1 (Yes1 associated transcriptional regulator)
- YY1 (YY1 transcription factor)
- ZC3H12A (zinc finger CCCH-type containing 12A)
- ZEB1 (zinc finger E-box binding homeobox 1)

Gene list: Fibrosing alveolitis
